ZNF644 (zinc finger protein 644)
Homo sapiens, ChEA3 tissue library, adipose

Content: genes co-expressed with the factor in samples of this tissue

Co-expressed genes (300):
MED13, HECTD1, DMXL1, FRS2, TOGARAM1, ZNF451, TOPORS, CEP350, ZNF484, RALGAPA1, TRPM7, RANBP2, ERCC6L2, MIB1, TRIP12, CLOCK, RLIM, REST, ZNF800, PHF20L1, KDM5A, ARHGAP5, ATAD2B, SPG11, SETX,
SRFBP1, CCNT1, USP38, BDP1, UBE3A, ZNF81, USP45, RB1CC1, N4BP2, BIRC6, ZDBF2, RIF1, WASHC4, EXOC8, ZBED6, ZZZ3, XPO4, DIP2B, DIS3, APC, BRWD1, OTULIN, PPP6R3, PIK3C2A, ARFGEF2,
ATP11B, ARFGEF1, ZNF148, RBM15, RAB3GAP2, CPLANE1, UBR1, ABCA1, LTN1, BLTP3B, MPHOSPH9, ZNF121, SBNO1, ZNF708, ACAP2, PTAR1, TAF2, FNDC3A, TOR1AIP2, ANAPC1, KIAA0586, RAPGEF6, NAA25, KIAA0825, UBR5,
APLF, SYDE2, KIDINS220, USP25, TTC21B, TGS1, VPS13C, AFF4, INTS2, NPAT, BRAF, ICE1, ZBTB24, CAMSAP2, TASOR2, CCSER2, VPS13A, TMEM33, APPBP2, NF1, CLASP2, DDX6, UTP20, ZNF292, USP32,
TRAF6, DENND4C, UBR3, GAPVD1, PALS2, AVL9, UBE4A, GPATCH2L, G3BP1, ZC3H12C, RC3H2, FNIP1, PPIP5K2, RLF, ZNF776, SKIC3, PHACTR2, CLTC, MIA3, MKLN1, ATM, LIN54, KLHL11, NBEAL1, MTAP,
CHD9, ZBTB11, PPM1D, ZNF587B, PRDM5, POC1B, MDN1, LRRC58, PUS7L, PDS5A, ALMS1, TRIP11, HEATR1, INVS, MLH3, ZNF91, DNAJC13, TMED8, BTBD7, THAP6, USP9X, ZNF654, FANCM, IBTK, VCPIP1,
RBM12B, MTPAP, USP34, NUFIP2, HOOK3, ITPR2, DZIP3, ZBTB41, ZNF141, HELZ, XRN1, TNKS, TEX10, DDHD1, ATG2B, ZFYVE16, PCNX1, ZNF480, ZNF808, PDE12, JMJD1C, GEN1, DENND1B, ZNF782, PPP2R3A,
SOCS4, ZNF236, POLK, NCOA2, ZNF407, FEM1C, CEP295, PIK3CA, ZNF398, ZNF280C, PHF3, PARD3, RBM12, PRKCE, CYP20A1, LARP1B, ZNF106, PRKD3, CACUL1, CCDC7, TBL1XR1, MCPH1, CAND1, ANKRD26, CC2D2A,
GNAI3, DOCK7, DCP2, LEMD3, TPP2, MRPS30, ITCH, ZNF626, AQR, ZBTB38, ZNF17, STAG1, ASH1L, KIAA1586, BRWD3, OSBPL8, NOC3L, SPICE1, USP47, ZNF35, PIBF1, NAA15, AP1G1, CHD1, LIN7C,
ZNF780B, SECISBP2L, LCORL, KIF21A, ANKRD13C, ADAM17, CDC27, DICER1, RO60, TRIM23, QSER1, ARHGAP12, SCLT1, ANKRD17, PSME4, MFAP3, TET1, ZBTB10, AKAP9, FNDC3B, RP11-288K12.1, TRMT5, ZBTB21, FBXL4, ZNF518B,
USF3, AL356053.1, VIRMA, JMY, STRN3, CLCN3, MCM9, HIPK3, DYNC2H1, WDFY3, USP46, LRPPRC, TP53BP1, XPR1, CDK12, SCAF11, YOD1, PCDHGB8P, TUT4, KLHL9, DNAJC16, ZFR, TMEM161B, ZNF555, TMPPE,
HCFC2, SPAST, ZNF260, BLTP1, FBXO30, ZNF714, PTPN13, SCAF8, MSH6, AKAP10, SMARCAD1, MAP3K2, YAF2, FBXO34, PTBP3, ATR, ZNF772, ZRANB3, USP37, PWWP2A, FBXO28, ZNF805, LMBRD2, REV3L, RELCH
